microRNA set: LENG8
Species: Homo sapiens
Database: miEAA, miRTarBase mature

microRNAs (23):
hsa-miR-1827, hsa-miR-183-5p, hsa-miR-185-5p, hsa-miR-3173-3p, hsa-miR-3175, hsa-miR-3179, hsa-miR-3202, hsa-miR-3612, hsa-miR-4271, hsa-miR-4725-3p, hsa-miR-4728-5p, hsa-miR-4747-5p, hsa-miR-4779, hsa-miR-5196-5p, hsa-miR-6124, hsa-miR-615-3p, hsa-miR-650, hsa-miR-6731-5p, hsa-miR-6780b-5p, hsa-miR-6783-5p, hsa-miR-6825-5p, hsa-miR-6891-5p, hsa-miR-8085
